GO term: ubiquitin ligase inhibitor activity
Species: Mus musculus
Database: Gene Ontology annotations
Description: Binds to and stops, prevents or reduces the activity of a ubiquitin ligase.
Identifier: GO:1990948
Parent terms: is a ubiquitin-protein transferase inhibitor activity
Aspect: molecular function
Evidence codes: IBA biological aspect of ancestor; IEA electronic annotation; IMP mutant phenotype; ISO sequence orthology; ISS sequence or structural similarity

Genes annotated directly (4):
- Bag5 (BCL2-associated athanogene 5): enables, ISO; ISS PMID:15603737
- Cd83 (CD83 antigen): enables, IMP PMID:36875129
- Fbxo5 (F-box protein 5): enables, ISS; IBA; IEA; ISO
- Fbxo43 (F-box protein 43): enables, IBA

Genes annotated directly: enables, ISO (4):
Rps20, Cdkn2a, Cdkn2b, Rpl5

Genes annotated directly: enables, IEA; ISO (7):
Limk1 Rps15 Htra2 Rpl37 Rpl23 Rps7 Rpl11
